EEC syndrome
Xenopus tropicalis, Alliance of Genome Resources disease annotations

A syndrome characterized by ectrodactyly, ectodermal dysplasia, and orofacial clefts (cleft lip-palate).

Identifier: DOID:0060782
Synonyms: cleft lip-cleft palate-lobster claw deformity syndrome; ectrodactyly-cleft lip/palate syndrome; ectrodactyly, ectodermal dysplasia, and cleft lip-palate syndrome; ectrodactyly-ectodermal dysplasia-clefting (EEC) syndrome; ectrodactyly-ectodermal dysplasia-clefting syndrome; Rudiger syndrome 1
Parent terms: is a autosomal dominant disease; is a ectodermal dysplasia; is a syndrome; is a cleft palate; is a cleft lip
Child terms with annotated genes: ectrodactyly, ectodermal dysplasia, and cleft lip-palate syndrome 3 (1)
Evidence codes: IEA electronic annotation

Associated genes (2):
- arhgap29 (Rho GTPase activating protein 29): implicated via orthology, IEA based on Arhgap29 (Mmu)
- tp63 (tumor protein p63): implicated via orthology, IEA based on TP63 (Hsa)
